excretory duct
Brugia malayi, WormBase anatomy annotations

The extracellular sinus formed by the excretory duct  and pore cells.

Identifier: WBbt:0005777
Parent terms: is a extracellular component; part of excretory duct cell

Genes expressed here (1):
- Bma-dpy-31 (Uncharacterized protein;Zinc metalloproteinase toh-2 precursor, putative): WBPaper00035463
